# pronuclear migration defective early emb

Organism: Caenorhabditis elegans
Source: WormBase phenotype annotations

Pronucleus migration is abnormal in the inviable embryo.

Genes whose perturbation gives this phenotype (66):
- unc-83 (KASH domain-containing protein;Nuclear migration protein unc-83): (allele) WBPaper00039986
- nup-1: (allele) WBPaper00003469
- atad-3 (ATPase family AAA domain-containing protein 3): (RNAi) WBPaper00025054
- pfd-5 (putative prefoldin subunit 5): (RNAi) WBPaper00025054
- pnm-4: (allele) WBPaper00003469
- gex-3 (Membrane-associated protein gex-3): (allele) WBPaper00039986
- emb-27 (Cell division cycle protein 16 homolog): (allele) WB:WBVar00145381
- arp-1 (Actin): (RNAi) WBPaper00025054; (RNAi) WBPaper00006060
- dhc-1 (Dynein heavy chain, cytoplasmic): (RNAi) WBPaper00004402; (RNAi) WBPaper00025054; (RNAi) WBPaper00025116; 1 more
- let-754 (Adenylate kinase): (RNAi) WBPaper00025054
- pole-3 (DNA polymerase epsilon subunit 3): (RNAi) WBPaper00025054
- dlc-1 (Dynein light chain 1, cytoplasmic): (RNAi) WBPaper00025054
- pfd-2 (Prefoldin subunit 2): (RNAi) WBPaper00006060
- spd-2 (Spindle-defective protein 2): (allele) WBPaper00004200
- dnc-5 (Dynactin subunit 5): (RNAi) WBPaper00025054
- pola-1 (DNA polymerase): (RNAi) WBPaper00025054
- tba-2 (Tubulin alpha-2 chain): (RNAi) WBPaper00025054
- cul-3 (Cullin family profile domain-containing protein;Cullin neddylation domain-containing protein;Cullin-3): (RNAi) WBPaper00025054
- tbg-1 (Tubulin gamma chain): (allele) WBPaper00003469
- pll-1 (Phosphoinositide phospholipase C): (RNAi) WBPaper00025054
- rbx-1 (RING-box protein 1): (RNAi) WBPaper00025054
- dyci-1 (WD_REPEATS_REGION domain-containing protein): (RNAi) WBPaper00025054; (RNAi) WBPaper00006060
- tac-1 (Transforming acid coiled-coil-containing protein 1): (RNAi) WBPaper00025054; (RNAi) WBPaper00006060; (RNAi) WBPaper00006061
- dmo-5: (allele) WBPaper00003469
- sep-1 (Separin homolog sep-1): (RNAi) WBPaper00005095
- pnm-6: (allele) WBPaper00003469
- dnc-4 (Dynactin subunit 4): (RNAi) WBPaper00025054
- Y19D2B.1 (Tubulin_C domain-containing protein): (RNAi) WBPaper00025054
- R06C1.15: (allele) WBPaper00039986
- dyrb-1 (Dynein light chain roadblock): (allele) WBPaper00030897; (RNAi) WBPaper00025054
- anc-1 (Calponin-homology (CH) domain-containing protein;KASH domain-containing protein;Nuclear anchorage protein 1): (allele) WBPaper00039986
- pnm-3: (allele) WBPaper00003469
- ubc-12 (NEDD8-conjugating enzyme ubc-12): (RNAi) WBPaper00004811
- elb-1 (Ubiquitin-like domain-containing protein): (RNAi) WBPaper00026616
- tbb-1 (Tubulin beta chain): (RNAi) WBPaper00025054
- cdk-1 (Cyclin-dependent kinase 1): (RNAi) WBPaper00025163
- mel-28 (Protein mel-28): (RNAi) WBPaper00028457
- gpb-1 (Guanine nucleotide-binding protein subunit beta-1;WD_REPEATS_REGION domain-containing protein): (RNAi) WBPaper00025054
- mbk-2 (Dual specificity tyrosine-phosphorylation-regulated kinase mbk-2): (RNAi) WBPaper00025054; (RNAi) WBPaper00006085; (RNAi) WBPaper00006352
- lis-1 (Lissencephaly-1 homolog): (allele) WBPaper00003469; (RNAi) WBPaper00004895; (RNAi) WBPaper00025054
- tbb-2 (Tubulin beta-2 chain): (allele) WBPaper00003469; (RNAi) WBPaper00025054; (RNAi) WBPaper00038375
- faf-1: (allele) WBPaper00003469
- spd-5 (Spindle-defective protein 5): (RNAi) WBPaper00005565; (RNAi) WBPaper00025054
- nup-2: (allele) WBPaper00003469
- ben-1 (Tubulin beta chain): (RNAi) WBPaper00025054
- nud-1 (Nuclear migration protein nudC): (RNAi) WBPaper00004895
- gpc-2 (G protein gamma domain-containing protein): (RNAi) WBPaper00025054
- pfd-3 (putative prefoldin subunit 3): (RNAi) WBPaper00004402
- txdc-9 (Thioredoxin domain-containing protein 9): (RNAi) WBPaper00025054; (RNAi) WBPaper00006406
- dnc-2 (putative dynactin subunit 2): (RNAi) WBPaper00025054; (RNAi) WBPaper00003225
- tba-1 (Tubulin alpha chain): (RNAi) WBPaper00025054
- cap-2 (F-actin-capping protein subunit beta): (RNAi) WBPaper00006060
- zyg-9 (Zygote defective protein 9): (RNAi) WBPaper00025054; (RNAi) WBPaper00034709; (RNAi) WBPaper00038375
- tba-4 (Tubulin alpha chain): (RNAi) WBPaper00025054
- pnm-5: (allele) WBPaper00003469
- dli-1 (Dynein light intermediate chain): (RNAi) WBPaper00025054
- emb-34: (allele) WB:WBVar00145389
- unc-84 (Nuclear migration and anchoring protein unc-84): (allele) WBPaper00039986
- elc-1 (Elongin-C): (RNAi) WBPaper00026616
- unc-37 (Transcription factor unc-37): (RNAi) WBPaper00025054
- let-99 (Protein let-99): (RNAi) WBPaper00025054
- pnm-2: (allele) WBPaper00003469
- wve-1 (WH2 domain-containing protein;Wiskott-Aldrich syndrome protein family member): (allele) WBPaper00039986
- dnc-1 (Dynactin subunit 1;Dynein associated protein domain-containing protein): (RNAi) WBPaper00025054; (RNAi) WBPaper00003225
- emb-30 (Abnormal embryogenesis protein 30): (allele) WB:WBVar00145384
- T16G12.1 (Putative aminopeptidase-2): (RNAi) WBPaper00025054

Further genes annotated to more specific terms (34):
- knl-2 (Kinetochore null protein 2)
- K07C11.11 (ncRNA)
- attf-2 (AT hook Transcription Factor family)
- ndc-80 (Kinetochore protein ndc-80)
- top-2 (DNA topoisomerase 2 top-2)
- gpa-16 (Guanine nucleotide-binding protein alpha-16 subunit)
- smc-4 (Structural maintenance of chromosomes protein 4)
- ZK1127.5 (putative RNA 3'-terminal phosphate cyclase-like protein)
- zyg-11 (Early embryogenesis protein zyg-11)
- klp-18 (Kinesin motor domain-containing protein)
- ruvb-2 (RuvB-like 2)
- goa-1 (Guanine nucleotide-binding protein G(o) subunit alpha)
- pid-3 (Protein pid-3)
- dmo-2
- par-5 (14-3-3 domain-containing protein;14-3-3-like protein 1)
- rsa-1 (Serine/threonine-protein phosphatase 2A regulatory subunit rsa-1)
- ruvb-1 (RuvB-like 1)
- emb-8 (NADPH--cytochrome P450 reductase)
- gpr-2 (G-protein regulator 2)
- puf-3 (PUM-HD domain-containing protein)
- cyk-4 (Rac GTPase-activating protein 1)
- rot-1
- rnr-2 (Ribonucleoside-diphosphate reductase small chain)
- cpsf-2 (putative cleavage and polyadenylation specificity factor subunit 2)
- ptr-2 (SSD domain-containing protein)
- cul-2 (Cullin-2)
- cin-4 (DNA topoisomerase-like protein cin-4)
- air-1 (Aurora kinase)
- cye-1 (G1/S-specific cyclin-E)
- gpr-1 (G-protein regulator 1)
- mlc-4 (Myosin regulatory light chain)
- gtf-2H3 (General transcription factor IIH subunit 3)
- unc-45 (UNC-45/Cro1/She4 central domain-containing protein)
- T04A8.7 (1,4-alpha-glucan branching enzyme)

Identifier: WBPhenotype:0001152
Parent terms: is a pronucleus centrosomes defective early emb
Child terms with annotated genes: pronuclear migration reduced early emb (1); pronuclear migration failure early emb (10); paternal pronucleus migrates early emb (1); pronuclei meet centrally early emb (31); centration defective early emb (9)
